# MP_ABNORMAL_HIPPOCAMPUS_CA3_REGION_MORPHOLOGY

Organism: Mus musculus
Source: MSigDB 2026.2.Mm, Mammalian Phenotype Ontology

any structural anomaly in the region of the hippocampus proper bounded by the hilus of the dentate gyrus and area CA2, characterized by large pyramidal cells and a dense projection from dentate gyrus granule cell mossy fibers

Members (21):
- Abcb1a (ATP-binding cassette, sub-family B member 1A)
- Agtr2 (angiotensin II receptor, type 2)
- Arx (aristaless related homeobox)
- Atp6v0a1 (ATPase, H+ transporting, lysosomal V0 subunit A1)
- C3 (complement component 3)
- Dcx (doublecortin)
- Eml1 (echinoderm microtubule associated protein like 1)
- Gdi1 (GDP dissociation inhibitor 1)
- Gnptab (N-acetylglucosamine-1-phosphate transferase, alpha and beta subunits)
- Gria2 (glutamate receptor, ionotropic, AMPA2 (alpha 2))
- Lmx1a (LIM homeobox transcription factor 1 alpha)
- Lnx1 (ligand of numb-protein X 1)
- Man2b1 (mannosidase 2, alpha B1)
- Ncam1 (neural cell adhesion molecule 1)
- Nfib (nuclear factor I/B)
- Npc1 (NPC intracellular cholesterol transporter 1)
- Slc9a6 (solute carrier family 9 (sodium/hydrogen exchanger), member 6)
- Snap25 (synaptosomal-associated protein 25)
- Sox11 (SRY (sex determining region Y)-box 11)
- Ss18l1 (SS18, nBAF chromatin remodeling complex subunit like 1)
- Trp73 (transformation related protein 73)

Exact source: MP:0008267
